double-stranded DNA 3'-5' DNA exonuclease activity
Xenopus tropicalis, Gene Ontology annotations

Catalysis of the sequential cleavage of mononucleotides from a free 3' terminus of a double-stranded DNA molecule.

Identifier: GO:0008311
Synonyms: double-stranded DNA 3'-5' exodeoxyribonuclease activity
Parent terms: is a 3'-5'-DNA exonuclease activity; is a double-stranded DNA exodeoxyribonuclease activity
Aspect: molecular function
Evidence codes: IBA biological aspect of ancestor; IEA electronic annotation

Genes annotated directly (2):
- apex2 (apurinic/apyrimidinic endodeoxyribonuclease 2): enables, IEA; IBA
- apex1 (APEX nuclease (multifunctional DNA repair enzyme) 1): enables, IEA; IBA

Genes annotated directly: enables, IEA (4):
LOC116407079, rad9a, rad9b, trex2
